Organism: Homo sapiens
Source: GeneSigDB
Tissue: Leukemia
Study organism: Human
Platform: affy_U133A
Source paper: PMID 18302714, Figure1b1

Genes (18):
- SPEN (spen family transcriptional repressor)
- OR1A1 (olfactory receptor family 1 subfamily A member 1)
- HSD11B1 (hydroxysteroid 11-beta dehydrogenase 1)
- PLA2G6 (phospholipase A2 group VI)
- NRBF2 (nuclear receptor binding factor 2)
- JCHAIN (joining chain of multimeric IgA and IgM)
- FOLH1 (folate hydrolase 1)
- THBS3 (thrombospondin 3)
- DHX8 (DEAH-box helicase 8)
- PDZD8 (PDZ domain containing 8)
- BICD2 (BICD cargo adaptor 2)
- VAPA (VAMP associated protein A)
- GPD2 (glycerol-3-phosphate dehydrogenase 2)
- GLUL (glutamate-ammonia ligase)
- QKI (QKI, KH domain containing RNA binding)
- WWOX (WW domain containing oxidoreductase)
- AZIN1 (antizyme inhibitor 1)
- TEP1 (telomerase associated protein 1)

Signature: Leukemia_Hoffman08_20genes
Figure 1b. Gene Expression Map of 20 Probe Sets
